# larval midline neuron

Organism: Drosophila melanogaster
Source: Alliance of Genome Resources curated wild-type expression

Larval unpaired primary neuron with its cell body found along the midline of the nervous system (Fontana and Crews, 2012). There are around 18 of these per segment in the late embryo, which are derived from midline precursors (MP1-6) or the median neuroblast (MNB) (Fontana and Crews, 2012). Two sets of neurons can be distinguished; ventral neurons (including MP3 and VUM neurons) and medial neurons (including MP1 and MNB descendants) (Kearney et al., 2004).

Genes expressed here (109):
- 5-HT1A (5-hydroxytryptamine (serotonin) receptor 1A): (embryonic stage 13, RNA in situ) PMID:15501232; (embryonic stage 15, RNA in situ) PMID:15501232; 2 more
- 5-HT7 (5-hydroxytryptamine (serotonin) receptor 7): (embryonic stage 13, RNA in situ) PMID:15501232; (embryonic stage 16, RNA in situ) PMID:15501232; 2 more
- alpha-Cat (alpha Catenin): (embryonic stage 14, RNA in situ) PMID:15501232; (embryonic stage 15, RNA in situ) PMID:15501232; 2 more
- aly (always early): (embryonic stage 13, RNA in situ) PMID:15501232; (embryonic stage 14, RNA in situ) PMID:15501232; 2 more
- ase (asense): (embryonic stage 15, RNA in situ) PMID:15501232; (embryonic stage 16, RNA in situ) PMID:15501232; 2 more
- beta-Spec (beta Spectrin): (embryonic stage 15, RNA in situ) PMID:15501232; (embryonic stage 14, RNA in situ) PMID:15501232; 2 more
- Br140 (Bromodomain-containing protein, 140kD): (embryonic stage 13, RNA in situ); (embryonic stage 16, RNA in situ); 2 more
- brk (brinker): (embryonic stage 13, RNA in situ) PMID:15501232; (embryonic stage 14, RNA in situ) PMID:15501232; 2 more
- cact (cactus): (embryonic stage 14, RNA in situ) PMID:15501232; (embryonic stage 15, RNA in situ) PMID:15501232; 2 more
- CASK (CASK): (embryonic stage 14, RNA in situ) PMID:15501232; (embryonic stage 16, RNA in situ) PMID:15501232; 2 more
- cdi (center divider): (embryonic stage 13, RNA in situ) PMID:10390152; (late extended germ band stage, RNA in situ) PMID:10390152; 14 more
- CG11248 (uncharacterized protein): (embryonic stage 16, microarray) PMID:15501232; (embryonic stage 15, microarray) PMID:15501232; 2 more
- CG13248 (uncharacterized protein): (embryonic stage 14, RNA in situ); (embryonic stage 16, RNA in situ); 2 more
- CG13532 (uncharacterized protein): (embryonic stage 15, RNA in situ) PMID:15501232; (embryonic stage 14, RNA in situ) PMID:15501232; 2 more
- CG14883 (uncharacterized protein): (embryonic stage 16, RNA in situ) PMID:15501232; (embryonic stage 15, RNA in situ) PMID:15501232; 2 more
- CG15236 (uncharacterized protein): (embryonic stage 13, RNA in situ) PMID:15501232; (embryonic stage 16, RNA in situ) PMID:15501232; 2 more
- CG30116 (uncharacterized protein): (embryonic stage 16, RNA in situ); (embryonic stage 16, RNA in situ) PMID:15501232; 6 more
- CG31145 (uncharacterized protein): (embryonic stage 13, RNA in situ) PMID:15501232; (embryonic stage 15, RNA in situ) PMID:15501232; 2 more
- CG32354 (uncharacterized protein): (embryonic stage 16, RNA in situ); (embryonic stage 14, RNA in situ); 2 more
- CG4133 (uncharacterized protein): (embryonic stage 16, RNA in situ) PMID:15501232; (embryonic stage 15, RNA in situ) PMID:15501232; 2 more
- CG42268 (uncharacterized protein): (embryonic stage 16, RNA in situ) PMID:15501232; (embryonic stage 15, RNA in situ) PMID:15501232; 2 more
- CG5746 (uncharacterized protein): (embryonic stage 14, RNA in situ) PMID:15501232; (embryonic stage 13, RNA in situ) PMID:15501232; 2 more
- CG6044 (uncharacterized protein): (embryonic stage 15, RNA in situ); (embryonic stage 13, RNA in situ); 2 more
- CG6126 (uncharacterized protein): (embryonic stage 16, RNA in situ); (embryonic stage 14, RNA in situ); 2 more
- chk (chaski): (embryonic stage 13, RNA in situ) PMID:15501232; (embryonic stage 16, RNA in situ) PMID:15501232; 2 more
- chn (charlatan): (embryonic stage 16, RNA in situ) PMID:15501232; (embryonic stage 14, RNA in situ) PMID:15501232; 2 more
- Cnx99A (Calnexin 99A): (embryonic stage 14, RNA in situ) PMID:15501232; (embryonic stage 15, RNA in situ) PMID:15501232; 2 more
- comt (comatose): (embryonic stage 13, RNA in situ) PMID:15501232; (embryonic stage 14, RNA in situ) PMID:15501232; 2 more
- Con (Connectin): (embryonic stage 16, RNA in situ) PMID:15501232; (embryonic stage 13, RNA in situ) PMID:15501232; 2 more
- cry (cryptochrome): (embryonic stage 14, RNA in situ); (embryonic stage 16, RNA in situ); 2 more
- danr (distal antenna-related): (embryonic stage 13, RNA in situ) PMID:15501232; (embryonic stage 15, RNA in situ) PMID:15501232; 2 more
- Dgk (Diacyl glycerol kinase): (embryonic stage 14, RNA in situ) PMID:15501232; (embryonic stage 16, RNA in situ) PMID:15501232; 2 more
- Diap1 (Death-associated inhibitor of apoptosis 1): (embryonic stage 16, RNA in situ) PMID:15501232; (embryonic stage 15, RNA in situ) PMID:15501232; 2 more
- Dlip3 (Dorsal interacting protein 3): (embryonic stage 15, microarray) PMID:15501232; (embryonic stage 13, microarray) PMID:15501232; 2 more
- Eaat2 (Excitatory amino acid transporter 2): (embryonic stage 13, RNA in situ) PMID:15501232; (embryonic stage 16, RNA in situ) PMID:15501232; 2 more
- emc (extra macrochaetae): (embryonic stage 16, RNA in situ) PMID:15501232; (embryonic stage 13, RNA in situ) PMID:15501232; 2 more
- en (engrailed): (embryonic stage 16, RNA in situ) PMID:15501232; (embryonic stage 14, RNA in situ) PMID:15501232; 2 more
- Ephrin (ephrin): (embryonic stage 13, RNA in situ) PMID:15501232; (embryonic stage 16, RNA in situ) PMID:15501232; 2 more
- ETHR (ETHR): (embryonic stage 17, RNA in situ) PMID:23010511; (embryonic stage 16, RNA in situ) PMID:23010511
- Fas1 (Fasciclin 1): (embryonic stage 13, RNA in situ) PMID:15501232; (embryonic stage 14, RNA in situ) PMID:15501232; 2 more
- fd59A (forkhead domain 59A): (embryonic stage 16, RNA in situ) PMID:15501232; (embryonic stage 13, RNA in situ) PMID:15501232; 2 more
- for (foraging): (embryonic stage 16, in situ reporter) PMID:27098704
- futsch (futsch): (embryonic stage 14, RNA in situ) PMID:15501232; (embryonic stage 15, RNA in situ) PMID:15501232; 2 more
- Gabat (gamma-aminobutyric acid transaminase): (embryonic stage 14, RNA in situ); (embryonic stage 13, RNA in situ); 2 more
- Gad1 (Glutamic acid decarboxylase 1): (embryonic stage 15, RNA in situ) PMID:15501232; (embryonic stage 16, RNA in situ) PMID:15501232; 2 more
- Gdi (GDP dissociation inhibitor): (embryonic stage 13, RNA in situ) PMID:15501232; (embryonic stage 14, RNA in situ) PMID:15501232; 2 more
- GluRIA (Glutamate receptor IA): (embryonic stage 13, RNA in situ) PMID:15501232; (embryonic stage 14, RNA in situ) PMID:15501232; 2 more
- Gp150 (Gp150): (embryonic stage 16, in situ reporter) PMID:12324943
- gukh (GUK-holder): (embryonic stage 15, RNA in situ) PMID:15501232; (embryonic stage 16, RNA in situ) PMID:15501232; 2 more
- HGTX (HGTX): (embryonic stage 15, RNA in situ); (embryonic stage 14, RNA in situ); 2 more
- hh (hedgehog): (embryonic stage, in situ reporter) PMID:10328928
- Hrb87F (Heterogeneous nuclear ribonucleoprotein at 87F): (embryonic stage 16, RNA in situ) PMID:15501232; (embryonic stage 14, RNA in situ) PMID:15501232; 2 more
- Idua (alpha-L-iduronidase): (embryonic stage 14, RNA in situ) PMID:15501232; (embryonic stage 16, RNA in situ) PMID:15501232; 2 more
- Ilp8 (Insulin-like peptide 8): (embryonic stage 15, RNA in situ) PMID:15501232; (embryonic stage 16, RNA in situ) PMID:15501232; 2 more
- kek1 (kekkon 1): (embryonic stage 16, RNA in situ) PMID:15501232; (embryonic stage 15, RNA in situ) PMID:15501232; 2 more
- klar (klarsicht): (embryonic stage 16, RNA in situ) PMID:15501232; (embryonic stage 13, RNA in situ) PMID:15501232; 2 more
- klg (klingon): (embryonic stage 15, RNA in situ) PMID:15501232; (embryonic stage 14, RNA in situ) PMID:15501232; 2 more
- Kr (Kruppel): (embryonic stage 15, RNA in situ) PMID:15501232; (embryonic stage 14, RNA in situ) PMID:15501232; 2 more
- Kr-h1 (Kruppel homolog 1): (embryonic stage 13, RNA in situ) PMID:15501232; (embryonic stage 14, RNA in situ) PMID:15501232; 2 more
- lbm (late bloomer): (embryonic stage 14, RNA in situ) PMID:15501232; (embryonic stage 13, RNA in situ) PMID:15501232; 2 more
- link (link): (embryonic stage 15, RNA in situ) PMID:15501232; (embryonic stage 16, RNA in situ) PMID:15501232; 2 more
- lov (jim lovell): (embryonic stage 16, RNA in situ) PMID:15501232; (embryonic stage 14, RNA in situ) PMID:15501232; 2 more
- Lpin (Lipin): (embryonic stage 15, RNA in situ) PMID:15501232; (embryonic stage 13, RNA in situ) PMID:15501232; 2 more
- mab-21 (mab-21): (embryonic stage 14, RNA in situ) PMID:15501232; (embryonic stage 13, RNA in situ) PMID:15501232; 2 more
- mam (mastermind): (embryonic stage 16, RNA in situ) PMID:15501232; (embryonic stage 13, RNA in situ) PMID:15501232; 2 more
- MFS3 (Major Facilitator Superfamily Transporter 3): (embryonic stage 14, RNA in situ); (embryonic stage 16, RNA in situ); 2 more
- Myo31DF (Myosin 31DF): (embryonic stage 16, RNA in situ); (embryonic stage 13, RNA in situ); 2 more
- Nmdar1 (NMDA receptor 1): (embryonic stage 13, RNA in situ) PMID:15501232; (embryonic stage 16, RNA in situ) PMID:15501232; 2 more
- NPFR (Neuropeptide F receptor): (embryonic stage 16, RNA in situ) PMID:15501232; (embryonic stage 15, RNA in situ) PMID:15501232; 2 more
- Nrg (Neuroglian): (embryonic stage 14, RNA in situ) PMID:15501232; (embryonic stage 16, RNA in situ) PMID:15501232; 2 more
- nub (nubbin): (embryonic stage 16, RNA in situ) PMID:15501232; (embryonic stage 13, RNA in situ) PMID:15501232; 2 more
- nvy (nervy): (embryonic stage 13, RNA in situ) PMID:15501232; (embryonic stage 16, RNA in situ) PMID:15501232; 2 more
- oaf (out at first): (embryonic stage 16, RNA in situ) PMID:15501232; (embryonic stage 15, RNA in situ) PMID:15501232; 2 more
- Pde1c (Phosphodiesterase 1c): (embryonic stage 16, RNA in situ) PMID:15501232; (embryonic stage 14, RNA in situ) PMID:15501232; 2 more
- Pdf (Pigment-dispersing factor): (embryonic stage 16, RNA in situ); (embryonic stage 15, RNA in situ); 2 more
- Pitslre (pitslre): (embryonic stage 13, RNA in situ) PMID:15501232; (embryonic stage 16, RNA in situ) PMID:15501232; 2 more
- ple (pale): (embryonic stage 15, RNA in situ) PMID:15501232; (embryonic stage 14, RNA in situ) PMID:15501232; 2 more
- pod1 (pod1 coronin): (embryonic stage 15, RNA in situ) PMID:15501232; (embryonic stage 14, RNA in situ) PMID:15501232; 2 more
- Ppcs (Phosphopantothenoylcysteine synthetase): (embryonic stage 15, RNA in situ) PMID:15501232; (embryonic stage 14, RNA in situ) PMID:15501232; 2 more
- Proc (Proctolin): (embryonic stage 13, RNA in situ); (embryonic stage 14, RNA in situ); 2 more
- Prp38 (pre-mRNA processing factor 38): (embryonic stage 16, RNA in situ) PMID:15501232; (embryonic stage 13, RNA in situ) PMID:15501232; 2 more
- Ptp99A (Protein tyrosine phosphatase 99A): (embryonic stage 15, RNA in situ) PMID:15501232; (embryonic stage 16, RNA in situ) PMID:15501232; 2 more
- Pvf3 (PDGF- and VEGF-related factor 3): (embryonic stage 13, RNA in situ) PMID:15501232; (embryonic stage 15, RNA in situ) PMID:15501232; 2 more
- pxb (pxb): (embryonic stage 16, RNA in situ) PMID:15501232; (embryonic stage 15, RNA in situ) PMID:15501232; 2 more
- rhea (rhea): (embryonic stage 13, RNA in situ) PMID:15501232; (embryonic stage 14, RNA in situ) PMID:15501232; 2 more
- rho (rhomboid): (embryonic stage 15, RNA in situ) PMID:15501232; (embryonic stage 14, RNA in situ) PMID:15501232; 2 more
- ringer (ringmaker): (embryonic stage 17, immunohistochemistry) PMID:27422099; (embryonic stage 13, immunohistochemistry) PMID:27422099; 3 more
- S (Star): (embryonic stage 15, RNA in situ) PMID:15501232; (embryonic stage 14, RNA in situ) PMID:15501232; 2 more
- shep (alan shepard): (embryonic stage 14, RNA in situ) PMID:15501232; (embryonic stage 13, RNA in situ) PMID:15501232; 2 more
- slim (scruin like at the midline): (embryonic stage 15, RNA in situ); (embryonic stage 16, RNA in situ); 2 more
- smal (smoke alarm): (embryonic stage 13, RNA in situ) PMID:15501232; (embryonic stage 15, RNA in situ) PMID:15501232; 2 more
- SNF4Agamma (SNF4/AMP-activated protein kinase gamma subunit): (embryonic stage 15, RNA in situ) PMID:15501232; (embryonic stage 16, RNA in situ) PMID:15501232; 2 more
- sNPF (short neuropeptide F precursor): (embryonic stage 16, immunohistochemistry) PMID:15385546
- sNPF-R (short neuropeptide F receptor): (embryonic stage 13, RNA in situ) PMID:15501232; (embryonic stage 15, RNA in situ) PMID:15501232; 2 more
- stg (string): (embryonic stage 16, RNA in situ) PMID:15501232; (embryonic stage 15, RNA in situ) PMID:15501232; 2 more
- Syt4 (Synaptotagmin 4): (embryonic stage 13, RNA in situ) PMID:15501232; (embryonic stage 15, RNA in situ) PMID:15501232; 2 more
- tim (timeless): (embryonic stage 16, immunohistochemistry) PMID:20558325; (embryonic stage 16, in situ reporter) PMID:20558325
- timeout (timeout): (embryonic stage 15, RNA in situ) PMID:15501232; (embryonic stage 14, RNA in situ) PMID:15501232; 2 more
- TkR86C (Tachykinin-like receptor at 86C): (embryonic stage 17, RNA in situ) PMID:23010511; (embryonic stage 16, RNA in situ) PMID:23010511
- TkR99D (Tachykinin-like receptor at 99D): (embryonic stage 16, RNA in situ) PMID:23010511; (embryonic stage 17, RNA in situ) PMID:23010511
- Tl (Toll): (embryonic stage 13, RNA in situ) PMID:15501232; (embryonic stage 10, in situ reporter) PMID:7821222; 3 more
- tok (tolkin): (embryonic stage 16, RNA in situ) PMID:15501232; (embryonic stage 15, RNA in situ) PMID:15501232; 2 more
- Trf2 (TATA box binding protein-related factor 2): (embryonic stage 16, RNA in situ) PMID:15501232; (embryonic stage 14, RNA in situ) PMID:15501232; 2 more
- Tsp42Ee (Tetraspanin 42Ee): (embryonic stage 14, RNA in situ) PMID:15501232; (embryonic stage 13, RNA in situ) PMID:15501232; 2 more
- Vav (Vav guanine nucleotide exchange factor): (embryonic stage 15, RNA in situ) PMID:20147552
- vir-1 (virus-induced RNA 1): (embryonic stage 14, RNA in situ); (embryonic stage 15, RNA in situ); 2 more
- wry (weary): (embryonic stage 15, RNA in situ); (embryonic stage 13, RNA in situ); 2 more
- zfh1 (Zn finger homeodomain 1): (embryonic stage 15, RNA in situ) PMID:15501232; (embryonic stage 13, RNA in situ) PMID:15501232; 2 more
- zfh2 (Zn finger homeodomain 2): (embryonic stage 15, RNA in situ) PMID:15501232; (embryonic stage 14, RNA in situ) PMID:15501232; 2 more

Further genes annotated to more specific terms (70):
- pros (prospero)
- cyc (cycle)
- wit (wishful thinking)
- CG5854 (uncharacterized protein)
- NetB (Netrin-B)
- VGlut (Vesicular glutamate transporter)
- kn (knot)
- Tdc2 (Tyrosine decarboxylase 2)
- pnt (pointed)
- hb (hunchback)
- odd (odd skipped)
- VGAT (Vesicular GABA Transporter)
- dve (defective proventriculus)
- spdo (sanpodo)
- MsR1 (Myosuppressin receptor 1)
- Hem (HEM-protein)
- Vsx1 (Visual system homeobox 1)
- wor (worniu)
- CaBP1 (calcium-binding protein 1)
- Hsp23 (Heat shock protein 23)
- DAT (Dopamine transporter)
- Tbh (Tyramine beta hydroxylase)
- Vmat (Vesicular monoamine transporter)
- Hey (Hairy/E(spl)-related with YRPW motif)
- CycE (Cyclin E)
- sc (scute)
- robo1 (roundabout 1)
- run (runt)
- ac (achaete)
- pdm2 (POU domain protein 2)
- l(1)sc (lethal of scute)
- NetA (Netrin-A)
- Dh31-R (Diuretic hormone 31 Receptor)
- zld (zelda)
- kuk (kugelkern)
- MsR2 (Myosuppressin receptor 2)
- GlcAT-P (Glucuronyltransferase P)
- tup (tailup)
- tap (target of Poxn)
- SoxN (SoxNeuro)
- vg (vestigial)
- fkh (fork head)
- sd (scalloped)
- goe (gone early)
- Traf4 (TNF-receptor-associated factor 4)
- Dh44-R1 (Diuretic hormone 44 receptor 1)
- Sulf1 (Sulfated)
- loco (locomotion defects)
- cas (castor)
- cno (canoe)
- per (period)
- ftz (fushi tarazu)
- nerfin-1 (nervous fingers 1)
- btl (breathless)
- Fas2 (Fasciclin 2)
- dmrt99B (doublesex-Mab related 99B)
- elav (embryonic lethal abnormal vision)
- Nplp1 (Neuropeptide-like precursor 1)
- ref(2)P (refractory to sigma P)
- Dyb (Dystrobrevin)
- numb (numb)
- NLaz (Neural Lazarillo)
- sim (single-minded)
- HLH3B (Helix loop helix protein 3B)
- B-H1 (BarH1)
- sli (slit)
- pita (pita)
- abd-A (abdominal A)
- exex (extra-extra)
- CCHa1-R (CCHamide-1 receptor)

Identifier: FBbt:00016016
Parent terms: is a ventral ectoderm derivative; is a primary neuron; is a unpaired neuron; is a larval CNS neuron
Child terms with annotated genes: larval ventral midline neuron (64); larval medial midline neuron (44)
